# UDP-xylose transmembrane transporter activity

Organism: Rattus norvegicus
Source: Gene Ontology annotations
Aspect: molecular function
Evidence codes: IBA biological aspect of ancestor; IEA electronic annotation; ISO sequence orthology

Enables the transfer of UDP-xylose from one side of a membrane to the other. UDP-xylose is a substance composed of xylose in glycosidic linkage with uridine diphosphate.

Genes annotated directly (1):
- Slc35b4 (solute carrier family 35 member B4): enables, IBA; IEA; ISO

Identifier: GO:0005464
Parent terms: is a pyrimidine nucleotide-sugar transmembrane transporter activity
